microRNA set: Lymphoma mantle-cell
Species: Homo sapiens
Database: miEAA, MNDR precursor

microRNAs (411):
hsa-let-7e, hsa-let-7g, hsa-let-7i, hsa-mir-100, hsa-mir-106a, hsa-mir-106b, hsa-mir-107, hsa-mir-10a, hsa-mir-10b, hsa-mir-1179, hsa-mir-1180, hsa-mir-1181, hsa-mir-1183, hsa-mir-1202, hsa-mir-1207, hsa-mir-122, hsa-mir-1224, hsa-mir-1227, hsa-mir-1228, hsa-mir-1229, hsa-mir-1231, hsa-mir-1234, hsa-mir-1236, hsa-mir-1245a, hsa-mir-1245b,
hsa-mir-1246, hsa-mir-1247, hsa-mir-1249, hsa-mir-1256, hsa-mir-1258, hsa-mir-125a, hsa-mir-126, hsa-mir-1260a, hsa-mir-1266, hsa-mir-127, hsa-mir-1271, hsa-mir-1273c, hsa-mir-1275, hsa-mir-1286, hsa-mir-1287, hsa-mir-1290, hsa-mir-1293, hsa-mir-1296, hsa-mir-1297, hsa-mir-1299, hsa-mir-1301, hsa-mir-1303, hsa-mir-1305, hsa-mir-130a, hsa-mir-130b,
hsa-mir-132, hsa-mir-1322, hsa-mir-1323, hsa-mir-134, hsa-mir-135b, hsa-mir-136, hsa-mir-137, hsa-mir-139, hsa-mir-140, hsa-mir-141, hsa-mir-142, hsa-mir-143, hsa-mir-144, hsa-mir-145, hsa-mir-1469, hsa-mir-146a, hsa-mir-146b, hsa-mir-1471, hsa-mir-147a, hsa-mir-147b, hsa-mir-148a, hsa-mir-148b, hsa-mir-149, hsa-mir-151a, hsa-mir-151b,
hsa-mir-152, hsa-mir-154, hsa-mir-15a, hsa-mir-15b, hsa-mir-16-1, hsa-mir-17, hsa-mir-181c, hsa-mir-181d, hsa-mir-182, hsa-mir-1827, hsa-mir-183, hsa-mir-184, hsa-mir-185, hsa-mir-186, hsa-mir-187, hsa-mir-188, hsa-mir-18a, hsa-mir-18b, hsa-mir-1909, hsa-mir-190a, hsa-mir-190b, hsa-mir-191, hsa-mir-1915, hsa-mir-192, hsa-mir-193a,
hsa-mir-193b, hsa-mir-195, hsa-mir-196b, hsa-mir-197, hsa-mir-198, hsa-mir-199b, hsa-mir-19a, hsa-mir-19b-1, hsa-mir-200a, hsa-mir-200b, hsa-mir-200c, hsa-mir-202, hsa-mir-204, hsa-mir-205, hsa-mir-206, hsa-mir-208a, hsa-mir-208b, hsa-mir-20a, hsa-mir-20b, hsa-mir-21, hsa-mir-210, hsa-mir-211, hsa-mir-2110, hsa-mir-212, hsa-mir-214,
hsa-mir-215, hsa-mir-216a, hsa-mir-216b, hsa-mir-217, hsa-mir-22, hsa-mir-221, hsa-mir-222, hsa-mir-224, hsa-mir-2355, hsa-mir-23a, hsa-mir-23b, hsa-mir-25, hsa-mir-26a-1, hsa-mir-26a-2, hsa-mir-26b, hsa-mir-27a, hsa-mir-27b, hsa-mir-28, hsa-mir-2861, hsa-mir-296, hsa-mir-297, hsa-mir-298, hsa-mir-299, hsa-mir-300, hsa-mir-301a,
hsa-mir-301b, hsa-mir-302a, hsa-mir-302b, hsa-mir-302c, hsa-mir-302d, hsa-mir-302e, hsa-mir-302f, hsa-mir-30a, hsa-mir-30b, hsa-mir-30d, hsa-mir-30e, hsa-mir-31, hsa-mir-3148, hsa-mir-3151, hsa-mir-3163, hsa-mir-3186, hsa-mir-3196, hsa-mir-32, hsa-mir-320a, hsa-mir-320e, hsa-mir-323a, hsa-mir-323b, hsa-mir-324, hsa-mir-325, hsa-mir-326,
hsa-mir-328, hsa-mir-330, hsa-mir-331, hsa-mir-335, hsa-mir-337, hsa-mir-338, hsa-mir-339, hsa-mir-33a, hsa-mir-33b, hsa-mir-340, hsa-mir-342, hsa-mir-345, hsa-mir-346, hsa-mir-34a, hsa-mir-34b, hsa-mir-34c, hsa-mir-361, hsa-mir-362, hsa-mir-363, hsa-mir-365a, hsa-mir-365b, hsa-mir-367, hsa-mir-369, hsa-mir-370, hsa-mir-371a,
hsa-mir-372, hsa-mir-373, hsa-mir-374a, hsa-mir-374b, hsa-mir-375, hsa-mir-376b, hsa-mir-376c, hsa-mir-377, hsa-mir-378a, hsa-mir-378b, hsa-mir-378c, hsa-mir-378e, hsa-mir-378f, hsa-mir-378g, hsa-mir-378h, hsa-mir-378i, hsa-mir-379, hsa-mir-381, hsa-mir-382, hsa-mir-383, hsa-mir-384, hsa-mir-3940, hsa-mir-409, hsa-mir-410, hsa-mir-411,
hsa-mir-421, hsa-mir-422a, hsa-mir-423, hsa-mir-424, hsa-mir-425, hsa-mir-4257, hsa-mir-429, hsa-mir-4306, hsa-mir-431, hsa-mir-432, hsa-mir-433, hsa-mir-448, hsa-mir-449a, hsa-mir-449b, hsa-mir-449c, hsa-mir-450b, hsa-mir-451a, hsa-mir-451b, hsa-mir-452, hsa-mir-454, hsa-mir-455, hsa-mir-483, hsa-mir-484, hsa-mir-485, hsa-mir-487a,
hsa-mir-487b, hsa-mir-488, hsa-mir-489, hsa-mir-490, hsa-mir-491, hsa-mir-492, hsa-mir-493, hsa-mir-494, hsa-mir-495, hsa-mir-497, hsa-mir-498, hsa-mir-499a, hsa-mir-499b, hsa-mir-500a, hsa-mir-500b, hsa-mir-501, hsa-mir-502, hsa-mir-503, hsa-mir-504, hsa-mir-505, hsa-mir-506, hsa-mir-507, hsa-mir-508, hsa-mir-510, hsa-mir-511,
hsa-mir-513b, hsa-mir-513c, hsa-mir-517a, hsa-mir-517c, hsa-mir-518b, hsa-mir-518c, hsa-mir-518e, hsa-mir-518f, hsa-mir-519b, hsa-mir-519c, hsa-mir-519d, hsa-mir-519e, hsa-mir-520a, hsa-mir-520b, hsa-mir-520c, hsa-mir-520d, hsa-mir-520e, hsa-mir-520f, hsa-mir-520g, hsa-mir-520h, hsa-mir-522, hsa-mir-523, hsa-mir-524, hsa-mir-525, hsa-mir-526b,
hsa-mir-527, hsa-mir-532, hsa-mir-539, hsa-mir-542, hsa-mir-544a, hsa-mir-544b, hsa-mir-545, hsa-mir-548b, hsa-mir-548c, hsa-mir-551a, hsa-mir-552, hsa-mir-557, hsa-mir-561, hsa-mir-564, hsa-mir-567, hsa-mir-569, hsa-mir-570, hsa-mir-571, hsa-mir-572, hsa-mir-574, hsa-mir-575, hsa-mir-577, hsa-mir-582, hsa-mir-583, hsa-mir-584,
hsa-mir-589, hsa-mir-590, hsa-mir-591, hsa-mir-592, hsa-mir-593, hsa-mir-595, hsa-mir-596, hsa-mir-598, hsa-mir-599, hsa-mir-600, hsa-mir-601, hsa-mir-602, hsa-mir-603, hsa-mir-605, hsa-mir-608, hsa-mir-610, hsa-mir-611, hsa-mir-612, hsa-mir-614, hsa-mir-615, hsa-mir-616, hsa-mir-617, hsa-mir-619, hsa-mir-621, hsa-mir-622,
hsa-mir-624, hsa-mir-625, hsa-mir-627, hsa-mir-628, hsa-mir-629, hsa-mir-630, hsa-mir-632, hsa-mir-633, hsa-mir-635, hsa-mir-636, hsa-mir-637, hsa-mir-638, hsa-mir-640, hsa-mir-641, hsa-mir-642a, hsa-mir-642b, hsa-mir-646, hsa-mir-647, hsa-mir-648, hsa-mir-650, hsa-mir-652, hsa-mir-654, hsa-mir-655, hsa-mir-657, hsa-mir-658,
hsa-mir-659, hsa-mir-660, hsa-mir-661, hsa-mir-662, hsa-mir-663a, hsa-mir-663b, hsa-mir-668, hsa-mir-671, hsa-mir-675, hsa-mir-708, hsa-mir-711, hsa-mir-718, hsa-mir-744, hsa-mir-758, hsa-mir-760, hsa-mir-765, hsa-mir-766, hsa-mir-767, hsa-mir-769, hsa-mir-873, hsa-mir-874, hsa-mir-885, hsa-mir-922, hsa-mir-92a-1, hsa-mir-92b,
hsa-mir-93, hsa-mir-933, hsa-mir-935, hsa-mir-938, hsa-mir-942, hsa-mir-944, hsa-mir-95, hsa-mir-96, hsa-mir-98, hsa-mir-99a, hsa-mir-99b
